Organism: Homo sapiens
Source: Harmonizome dataset CTD Gene-Disease Associations (part 2 of 2)
Set type: disease
Association: gene-disease associations by manual literature curation
Measurement: association by literature curation

Genes, continued:
PRDX5, BSG, KPNB1, RETSAT, NEK2, COL2A1, DNAJC3, CKM, SLC2A5, ACKR2, COX10, ISYNA1, ANP32A, ENTPD5, PRKACB, PXN, ADH7, CNN3, ZBTB20, SYNGR1, FGD4, S1PR2, RAB3B, APOBEC3B, MYO5B,
FAAH, USP10, MAP3K20, CDH16, LANCL1, FBXO3, WTAP, PIGQ, GPSM1, SPRR2A, PDK2, PSMD1, NOCT, ATP6V1A, PIGA, EIF4A1, PSME1, LY6E, CPN1, CLMN, SLC25A33, RFC2, DLX5, STBD1, NRGN,
AMD1, H2BC5, FBXO9, PRKAB2, OSBPL1A, NRN1, KLF13, TRIM63, COX8A, UGT2A1, TFF2, FECH, USP18, ACOX2, MYLIP, SLC34A2, ATP8B1, BCAR1, KLF2, ZFAND2A, HES1, HOXA10, BEX4, DNAJC15, AMFR,
PPCS, TNFRSF10D, AHSA2P, NDUFB5, SPEG, GANAB, BLMH, SPSB2, PLA2G5, ADCY6, APEH, MAD2L1, DHRS9, ASGR1, DNAJB11, RPL32, KCNJ6, PSD3, UCK2, CXCL16, STXBP1, PCP4L1, MSL3, IFIT2, GINS2,
F10, FKBP11, DRD4, IGFALS, AK2, H1-0, MDK, ATG5, SLK, RAB27B, CSTA, TRIM24, STARD4, HMGN2, GPLD1, MACF1, TM4SF4, CAMP, MBNL1, CRYM, RAB4A, COX7B, PTPRE, DAP3, BZW1,
TKT, NEFM, ACTG1, SYT4, MANBA, HOXB6, AIF1L, BCS1L, PRMT7, MRPL4, CABYR, TMEM47, RPL26, YWHAG, NFATC1, NCAPH, TCF19, PLK4, CXCL11, GAST, CADPS2, HNRNPAB, NECTIN3, CD82, PGM3,
CENPK, MPEG1, YARS1, IRF3, RBMS1, PDE4A, PLA2G2C, PDXK, FOXP1, GALNT4, SNAP25, SLC16A6, TMPRSS2, STARD7, GHITM, MLYCD, SLC6A14, RHEBL1, PREPL, BAG5, SPN, NME6, QKI, SAC3D1, CLSTN1,
CCNL2, DIO1, GABBR1, N4BP2L1, AADAT, SYN2, B4GALT1, FOXP3, DNAJA4, SARDH, RRBP1, DLK1, HJURP, CPS1, SLC6A3, SULT1E1, TRPA1, A2M, EPHA2, ERCC4, CD63, POLA1, SRSF1, UBA52, EMB,
RASL11B, SSR1, SSR3, GNA12, EXOSC2, SPTLC2, MEST, CD151, NRTN, SLC26A2, P4HA2, HSPA6, BDKRB2, NACC2, PLCD4, TRIM54, EHF, ASAH2, GNB3, HNRNPH3, ERP44, ECHDC3, SFXN3, RPS18, LYSMD2,
DDX3Y, EBI3, MKRN2, BPIFA1, PRKAR1B, MRPL53, ATG2B, NAIP, STMN4, PSMB1, SMPD3, HTR7, NUCB2, HNF1A, ADRB3, JPT1, TFAP2C, RPA1, CAVIN2, KCNJ11, CLCA1, DHODH, PTBP1, GGH, PFKFB4,
ETV4, C1R, PRKAB1, LIMA1, KDM3A, CLIP1, GAS7, PPM1B, PPM1A, PTHLH, LPAR1, DLGAP4, UBA2, AHCTF1, ARPC4, AKTIP, FOXO4, SLC25A23, GIT2, HRG, WWC1, CCNE2, MINPP1, GYPA, RPL19,
ST3GAL2, LAP3, RNF144B, NR4A3, SCNN1B, SIAH2, DKK3, GRINA, OGDH, ATP5F1D, SNX10, TRIB2, MANF, CSNK2A1, GRIN2C, KLKB1, OXCT1, HEPH, SDCBP, LMO7, GFRA2, GLS2, CDH5, SLCO3A1, NKX3-1,
PNPLA3, SEPHS2, EFNB1, YIPF6, HLA-F, GRIN3B, FBXL12, EFTUD2, KCNE4, HBS1L, ADCK5, TIMM17B, CMKLR2, SLC25A19, MAK16, TMPRSS4, CAPN9, GAMT, SLC6A8, IL7R, NBL1, NSD2, PPAT, MAPK6, HCK,
MRPL49, PITPNA, MPZL2, SNN, SVIL, GSTO2, GLRA1, IL17A, EZH1, NDUFB6, SLC39A11, EIF1AX, STX3, SLC30A3, IMPDH2, TRIAP1, PPP1R15B, ARF3, VAT1, CREB3L3, NAT2, SIGMAR1, PLA2G6, CDC34, HFE,
PRIM2, EMP2, HDAC3, LAMP3, APOA5, FBLN2, FNBP1, ABCC9, HSDL2, JAG1, KIF1B, S1PR1, MIR21, PLLP, ADSS1, ATOSA, PKD1, FZD6, BMP2K, PPFIBP2, TK2, FAF1, CACNB3, LFNG, ARSB,
TFB1M, PEX19, EPC1, ASF1A, HPCAL4, PIK3C3, APOBEC1, COPE, ELOVL7, LRRC20, BCL2L12, DCTN6, MIR93, ADCK2, GUSB, ANXA10, MMD2, TMPRSS3, SEMA4B, SPSB3, TFAP2A, SERPINB9, GNE, SERPINA6, PINK1,
GABRB3, PCTP, MAPK13, SP3, LGALS8, DTL, HIVEP1, PDK1, ATP7A, ACOT2, RBL1, RPL12, UBE2J1, ADCY2, CPA1, RFC1, TRERF1, C5AR1, IPO4, LIMK2, LIMK1, GALNT7, EPSTI1, PPP5C, CD37,
NDUFB8, MYL7, NOVA1, PATJ, SEPTIN4, PLEKHO1, PPP2R5C, MPRIP, PTP4A3, TIFA, OPLAH, KCND3, TSPAN5, STX1A, ABCC8, ABCC11, DSP, NASP, NRXN1, RPS3A, BRCA2, MDM4, SOX11, ZEB2, ITPR3,
ATF5, PTGER3, TUBB6, ENO2, HBG2, PICK1, EIF3D, DHX30, CYP4A22, CANT1, EFNA2, EIF2AK1, MIR222, CDK5RAP3, CDKL2, FKBPL, GPX5, PRKAR2B, NOTCH2, PDHB, AQP7, FZD7, EIF3B, DBF4, TTPA,
PTMS, POU2F1, MASP1, HTRA2, SLC17A7, RGS8, WDR4, RNASET2, GGPS1, NBR1, GPRC5C, KIF14, NPR2, CNDP2, ATP2A3, CIT, CRY2, MATK, IFNAR2, DEDD, KCNAB1, MKLN1, NDUFV1, RPS4X, HTRA3,
MDH1, BASP1, ELL2, LASP1, ELAVL1, CACNA1G, PABPC1, IFNGR2, PPP1R3C, TRH, TTK, ALPP, ACSS1, YBX1, CD58, ABHD1, CSF3R, CREB5, LZTFL1, ATG12, PKP4, FOXA3, MUTYH, STK17A, SIX1,
DNAJC9, PDE1A, MPDZ, PCCB, SATB1, EXO1, LPIN1, STOM, HNMT, SGMS1, KIF22, ATF1, LIPG, UGT2B7, ATP5MC1, WNT6, SLC75A1, RESP18, POGLUT2, OGFOD1, NPRL3, TSG101, NPM3, PKNOX2, HYI,
PEX5, KCNG1, ING4, MTMR11, ST3GAL3, C5AR2, MIR27A, LIPF, SLC39A1, PDK3, AZIN1, NMI, JARID2, YWHAQ, NT5DC2, CHRNA1, SPRED1, EMP3, ZBP1, MALT1, PRP4K, TIMP4, FSTL1, ARL6IP5, CELSR2,
RRAS2, CCDC80, JDP2, CRIM1, CCL1, APLN, SLC26A1, FRMD6, MBD2, RAB11A, LSP1, SEPTIN11, VASN, ASRGL1, PARVA, OPRK1, RGS16, GSTA5, RAD51C, MT1F, PSMA5, COL12A1, DPYSL2, GRPEL1, H2AC6,
CELF2, RYR1, RAD23B, CHORDC1, GDA, PGRMC1, INPP4A, RRP9, IL3RA, VNN3P, CERS6, NIFK, SLFN5, AP3S1, TWIST2, CABIN1, RASIP1, RAB25, CASP14, CAPN1, GCNT3, MEIS2, CHCHD10, TMED9, KLF7,
ARHGAP26, MST1, REEP5, KHK, SHISA2, ESPN, UQCRFS1, GRB7, NEFH, HSD3B2, WT1, GATA6, DCXR, PFKL, LCP1, CAST, PYGM, WSB1, CYP2A6, TYMP, DMD, GCGR, CDK2AP2, PNLIP, ABTB2,
BAIAP2, AOC3, PELO, POLR1B, GNAT1, TUBB4B, PDLIM3, DEPDC1B, ENAH, RBM14, LTBP4, ARHGAP5, FRMD4B, CDV3, BCL11A, NPC2, NCAPG2, BAMBI, AXIN2, PVALB, SPON2, ENPP1, TPT1, MRPL48, TAF3,
ADIRF, OSBPL9, RASA2, MUC13, BRD7, CCDC50, ARFGEF1, TWF2, SECISBP2, MRPL24, EIF1AY, MOGAT2, SNRPE, PRKAG1, HPS1, PI4KB, MYCN, ANXA6, RRM2B, UMPS, TUBB2B, CYP2S1, SPRY2, AARS1, SLC31A2,
CSRNP1, MIR34A, CD81, LPP, SPINT2, ANK1, PARP14, SFXN2, NME7, PDLIM5, CARD10, MPST, ELF1, DEFB1, RTKN, RAB32, ADCYAP1, SLC37A4, KIF20B, FMO2, SYT7, ILF2, WDR19, CPXM1, RASL11A,
UPF1, CLEC4F, LUC7L, TBC1D15, H3-3A, RND2, RNF19A, DBNDD2, EYA3, MICB, TP53INP2, MRPL20, SUSD3, GLYAT, HOMER3, SYBU, CUTC, SEC61G, VASH1, CSN2, MRPL33, METTL3, RAB38, ADAM10, WDR1,
F11, HDAC6, MAP3K12, ATIC, GALK1, CPOX, CDC14B, CENPN, CENPM, PRPS1, MYO1E, LBR, MT-ATP6, HGD, ADAMTS9, NCALD, SRF, ACOT4, CYP3A7, PCCA, BCHE, RGS5, CCL17, CCL22, KRT1,
SLFN12L, BCAP31, GORASP1, ABCC6, ITGA2B, MARCO, SERPINB8, CRABP1, EPHA1, PPP1R14A, KISS1, BDH2, KRT13, CYP2J2, EIF3C, MMP11, STEAP1, TSHZ1, TAX1BP3, NDUFA5, ST14, SMPDL3A, IRF8, CHRM1, PGPEP1,
SMIM14, KAZALD1, CTNNA2, CLIC6, MRM3, LONP2, DKK2, MIR200C, DNAJA3, CHL1, RPL34, TRAM2, MYOM1, OTULINL, RAB1A, GAK, XPNPEP2, SLC22A17, E2F4, OAS3, NDUFA10, PRR16, STYX, PNLIPRP1, SFRP1,
TBXAS1, TLR3, SLC1A1, PLAC8, MKNK1, S100A13, PNN, AVPI1, ARHGAP29, ABHD5, SLC27A5, SULT1C2, TRAF3, LYPLA1, PLP1, HIBADH, DDR2, GPR137B, KRT23, GNL3, PAK3, PNPLA8, TNIK, DECR2, PCSK9,
FAT1, CDCA2, TRADD, ST6GAL1, IER2, CLDN3, IL7, OSR1, HLA-G, NAPEPLD, ATP10D, CTSA, HNRNPM, NRM, ARHGAP45, DDX50, PXK, PLS1, ABCA3, HLA-DRB5, NMNAT1, SMURF1, PKN2, RAB21, SENP6,
CEP68, RBM17, CLNS1A, UBAP1, TLE2, MIP, ATP5PB, GMPR, SOCS6, PRG4, HUS1, TDG, GPC3, MLXIPL, RPS20, SLC6A12, UBQLN1, NTSR1, TMEM158, PFN1, FNDC3B, NUDT4, HTR6, CLTC, NUP58,
SRPX, CYP39A1, DNAJC4, PYCR2, MYO18A, NOMO1, PSMB8, FBXO5, AKAP9, TNFRSF19, ADRA2A, CPEB2, APOC2, CD53, EEF1D, SMAD6, CRABP2, TYRO3, RHBG, F13A1, PRKAR1A, ARID5B, PLXNA2, STC1, NUDT1,
IMPA1, PSMA6, HHEX, PTPRF, SLC12A3, SLC41A2, SERPING1, EPG5, LIN7B, MYBPH, DDX10, PTBP2, FGF4, ARID5A, NDUFB9, GYS1, CAP1, PCDH1, NR2C2, SNAP23, DET1, SLC46A3, SRR, PTGFRN, ARID4A,
NDUFC2, RNMT, CDYL, NANS, MYL4, WDR36, CLDN23, LYPLAL1, SHBG, ELN, MLH1, ANTXR2, ACBD3, SLC38A4, MID1IP1, DDX21, FTCD, SLC16A7, DUSP14, PZP, SQOR, SLC67A1, CCR6, OAF, SPC24,
SUCLG2, NPTXR, ALDH1B1, MAPKAPK2, SETD2, MIR206, SERPINF1, HAS2, LILRB1, ATR, SLC35A4, BTBD9, CAPSL, MRPS17, OCIAD2, HIC2, MFF, MIR30D, PUF60, KGD4, APH1A, DENND2B, DMRT1, EBPL, PDAP1,
CLEC4D, TMEM50B, DVL3, NODAL, NUP98, CHN1, GOLT1B, GDPD1, SLC24A3, FUT4, NMB, COQ7, ORAI1, SSTR1, GRHL1, CETN3, GINS3, STX1B, KRT80, MTF2, AK5, SLC25A37, RPL5, PLAA, APOM,
NOP56, TCN2, TNFSF4, SMO, MTHFD1L, CDH3, NTRK3, MSX2, RPS8, IL3, PTPN11, FGFR4, NFIA, GRN, PAH, NFAT5, VIP, CYFIP2, TMEM37, VAV3, RNASEH2A, ACY1, CXCR3, DAPK3, CSF2RB,
FZD4, DDX5, IL10RB, HACL1, DPYSL3, DAXX, ALS2, HES6, UGP2, RHOQ, NPR1, SRSF3, PPP1CB, ELOVL2, TYROBP, RCAN2, BEX1, CSNK1G1, TSPAN12, TSPAN13, BCL2L14, NTN4, MRPL13, HCLS1, OAZ1,
ITM2C, AP3M1, BAG6, PURB, CDKAL1, TCEAL8, SPHK2, GFPT2, ASB13, BABAM2, DNER, SLC25A11, CUL5, MEOX1, TRMT1, BMP6, MIR193A, PALM, MIR10A, SH3GL1, ITGAL, VGF, XRCC6, PLOD3, AFF4,
BBOX1, SLC6A13, ADAM8, ABHD2, SCPEP1, NABP1, TTN, PPP3R1, SERTAD1, IL17RB, GBP1, IL24, COL6A1, THY1, TPM4, EPHA7, AP2B1, NRIP3, BUB3, SSR2, OS9, HNRNPC, NGB, GABRE, DDX39B,
CELSR1, PADI2, COXFA4, OSR2, CD164, NUAK1, PARP9, AMHR2, SMPX, TFCP2L1, MTA1, MTAP, SH3BGRL3, UIMC1, ADI1, ATF7IP, ARNT2, CAVIN3, PRF1, IREB2, TRAF4, SGO1, KCNE1, CBLB, CDKN2D,
BMF, CLDN2, CCS, MYO5A, PSMB5, GUCY1A1, NFIB, SEC61A1, PSMB6, GARS1, IFIH1, NR2F6, GYS2, ETFA, EIF4G2, SFXN1, NF1, MSX1, GLI1, NR0B1, GPSM2, HNRNPDL, GCNT1, WNT10B, SLN,
KIFC3, IGSF6, AGXT2, AMOTL2, EPRS1, PXMP4, PCF11, CDC42SE1, TTF2, MMP19, RAB7A, DCAF11, ASGR2, GTPBP4, ACIN1, PJA2, RAP2B, HDHD3, ATP9A, HNF1B, JADE1, MIR122, BCL2L15, SLC13A1, TMEM125,
KDM6B, UBLCP1, ACAD10, PCBP3, CHRNA3, UBD, NOTCH3, TGFB1I1, HNRNPK, GNA13, AGRN, ABHD4, FADS3, CAMK2N1, SLC46A1, HSPB6, ST3GAL1, CADM1, PYGL, LEF1, GAS2L3, EEIG1, ANAPC5, TLE5, SMARCC1,
PPIH, NECTIN1, THYN1, INPP4B, WDR46, PRKCSH, H2AZ2, GP1BB, USPL1, ZFR, MUM1, UPP2, MC2R, KCNE3, CAMK1D, UBE2K, MFAP2, SEC23B, SUV39H1, METRNL, SMN1, PRKAG2, PEX2, MAX, PLEKHA1,
RPS27A, BST1, SPATA20, SCAMP5, MIOX, ANO1, GTF2B, SEMA4A, APH1B, CASP10, ATP2B4, RIPK1, OGA, MAP4K4, GK, RBBP6, SLCO4A1, RPL23, ITGAV, BLVRB, PDE5A, MIR378A, ATF6B, LRRK1, ALPG,
GPKOW, POU1F1, LRRFIP2, SNAI3, CEP152, GDF1, THBS3, RNASEH2B, COQ5, KCTD20, UBE3C, TAF6, NAP1L4, ZDHHC5, CEP63, TMEM144, ARF4, OLAH, RHNO1, UGT2B15, ART3, HLA-DQB1, GDI1, SSRP1, KLK6,
WFDC1, HIF3A, NDC1, UQCR11, UBR2, PABPN1, SNTG2, RASSF1, PFDN5, RHPN2, GABRA6, AGTPBP1, TNFSF14, RFK, AGTRAP, BOP1, SNRPA, RRAGD, MLPH, SCN4A, PLEKHA5, SOCS5, PHF11, IFI30, PLA1A,
OTC, PBX1, H2BC21, TLR6, DUSP2, GM2A, HAO2, AKR7A3, CAV2, IL10RA, PGM1, SLIT2, DBN1, CAD, RPLP0, KCNJ2, NR1H2, MBL2, PPP2R1A, IDE, CCNL1, HEY1, KDM1A, SCHIP1, SNRPD1,
ANAPC1, PSMD14, PRTN3, KDM2B, SALL1, HCRT, PALMD, ATP5ME, SMARCE1, PDCD2, EXOSC4, PURA, PIK3R2, IL32, GPRC5B, FARS2, LGALS9, SGO2, SGK3, ROBO1, TREM2, COL4A6, ATP5MG, MED13L, MEG3,
SUB1, ING1, ACP1, MORF4L2, MT-ND1, AHCYL1, TMOD1, ZWINT, ERGIC1, CRCP, RMND1, SCUBE2, EDF1, CST8, RAB40C, EPN3, ZFAND3, KATNB1, DYNLRB1, PLA2G2D, FAM120B, DAZAP1, CLN6, NUDT18, NUDT6,
MED28, SERGEF, OTUD5, C4B, CHRNA5, KRT7, IL1RAP, SMARCA4, GJC1, TMEM163, FOXN3, SLC17A1, MTCH2, TIAL1, IFI35, ITGB7, DARS1, RCC1, CLN8, TENM3, PRPS2, TUSC3, WNT3A, PARP2, SAP18,
COX7A2, FOXD1, MLLT3, LTBP2, GRHPR, MOCOS, TOX3, SPRY1, RIPK4, ATRX, ESD, MRC1, EIF4G1, MTSS1, PLN, KLK5, HOTAIR, AIFM2, TJAP1, IFI27L2, GATM, HEXB, MIR146B, KRT34, ELAC2,
RASA4, WAPL, MIR29C, VWA1, PLRG1, ZNF367, ZNHIT6, DDX4, CD8B, ANKH, ADH6, B3GALNT2, RPL38, LMBR1, SLC39A9, OSBPL5, UTP15, SEMA3F, ARHGAP19, RCC1L, DPP6, HMBS, CEL, FBH1, ADAM2,
SERPIND1, RHOC, TES, PTAFR, SLCO1B3, VPS33A, BGN, SLC17A6, DLG4, AHSA1, SCG2, MT-CYB, GTF2H5, CRKL, RBM24, PIDD1, SYNPO, GNA14, UBFD1, NEK4, PAFAH1B3, CTNND2, INPP5A, PAIP1, WDR26,
STK38, RETREG1, PIPOX, TACC2, TRA2B, PLXNB2, PGAP2, NCF4, SRI, SEMA3B, SEPHS1, RGN, C9, PRKDC, NCOR1, LPCAT3, G3BP1, PKIA, UBE3A, LRPAP1, KPNA3, PCYT1A, PPFIBP1, PMS2, SERPINF2,
WFS1, CD163, SERPINA10, NDUFS5, CLDN11, USP7, FXR1, EPHA4, POLR3K, CALML4, SDHC, EIF4EBP2, MAP3K4, COL15A1, EVL, BACH2, DRAM1, TXNL1, BCL2L2, NPHS1, PTPN6, AHSG, FOXA1, SOX2, EIF2AK2,
SULT1B1, CHST8, SLC25A34, GTF2H3, NEIL2, NSD3, IL20RB, RHOT2, TM2D1, APPL1, TAF5, KIF1C, TERF1, CAMSAP2, AFMID, SIRT4, NOL6, OSBPL7, ADTRP, USH1C, PLCXD1, IFT27, PAK4, FAM171A1, C1QTNF6,
NLK, ARMC10, TMEM40, TMEM106A, CNNM2, PNLIPRP2, GPR39, TUBGCP3, MAN2B2, HTN3, HTR1D, CHKA, FUS, CIDEC, AK1, PAFAH1B1, ESPL1, OPA1, COL14A1, PCM1, P2RX2, DNAJC10, GLRX3, GRK6, NHERF2,
MAN2B1, COL5A3, EFEMP2, VIPR1, CHRNB1, HMGN1, TDRD7, GFPT1, FILIP1L, NFE2L3, TBX21, FNTB, MC1R, PSME3, ABHD14B, ELOVL1, MIR186, MIR363, SLC22A13, SPRR2B, EXOSC10, MAPK8IP2, RNF130, NT5M, FAM3D,
NEURL3, KRT86, PTGR2, NRBP1, MED25, AKR7A2, OGT, EFEMP1, P2RY2, APC, SAP30, LRRN1, HOXA4, KLK10, HKDC1, VPS29, RGS11, FUT1, MGAT3, FER, DLX4, ATN1, TUBB4A, IFNAR1, MOCS2,
TMEM14C, CPPED1, EARS2, ASIC3, UBE2E1, CMKLR1, PDS5B, ROPN1L, EPB41L2, CDC42EP3, BEX3, ETFRF1, TPCN1, HERC1, RPL8, JAK3, GLOD4, MATN3, SULT2B1, CSPG5, LPXN, DDX6, HLA-C, ITPKA, SEC31A,
PMS1, PLA2G1B, PRDM2, ITIH2, RAPH1, ACVRL1, TNFRSF8, SLC30A6, RUNDC3A, DCBLD2, QTRT1, IYD, CHRNE, P3H3, TGOLN2, NDUFS4, MICAL1, PTPRN, RHOBTB3, FIBP, GPM6A, GGTA1P, DPP3, FAM13A, CAVIN1,
BAIAP2L1, ARL4A, ZFAND5, PLA2G2A, CRHR1, NCOR2, TAP2, OMD, PRRX1, ARHGEF2, SLIT3, DTNA, SLC22A11, TOR3A, LAMA4, EXT1, MAPKAPK3, ENTPD1, PXMP2, H2BC4, SLC39A6, NEU1, CPNE8, PYCR1, AASS,
SNRK, TSPAN7, SELENOM, CCKBR, LAMP2, NPR3, TNS1, FOXF2, KIFC2, UBE2R2, CEMIP, CAPZA2, PPP1R14C, MANSC1, SETMAR, IGKC, MECR, IFI16, EPDR1, MAP4K5, FLOT2, UBASH3B, KLHL28, TCIM, USP53,
SIRT5, USF1, PRPF31, SLC26A3, GOLGA3, PLEKHG3, PTPRH, AMY2A, THOC1, UBE4B, ISLR, SCFD2, YTHDF2, TRIM26, TUBB1, BLZF1, PNPT1, ATP11C, CIAPIN1, PRSS16, PCMTD2, NUP35, FKBP1A, LUM, MIR23B,
GRID2, LAMB2, SLC25A30, MRPL12, CRHR2, MYOD1, ENDOD1, CTNND1, BTF3, PIAS1, NEUROD1, NFRKB, CD34, MAF1, ALOX12P2, PMVK, POLQ, SARS1, FETUB, BMP8B, DYNC1H1, PRICKLE1, MLLT11, MIR144, ATP6AP2,
TINF2, SLC25A13, NT5C3A, STARD3, C1QC, HCP5, NOP2, SPECC1L, ROCK1, PAWR, HOXA11, RABGEF1, LRP5, NUP153, DRD5, RUNX1T1, GABRD, RALA, ATP5MC3, YY1, SSTR3, PAX8, CLSTN2, SPINK1, AACS,
GOLGA4, SMOC2, CLTB, ARF6, POLR2A, HEBP2, BBX, ST3GAL6, C6, SLC7A10, HLA-DMB, CDADC1, NUP107, RDM1, MOG, SLC38A5, IGSF8, MIR155, RARS1, DHX15, SYNM, PLSCR2, LLGL2, AP1S3, USP32,
LDLRAD4, SLC66A1, HNRNPH2, GET1, WNK4, HOXB9, NKD2, TXNDC17, PLA2G15, HES2, ACOT12, MIR20B, RAB2A, APEX2, CLPTM1, PEX16, TMT1B, TXNDC9, ATP11A, PTOV1, VPS41, FRAS1, AFDN, ANXA13, HEMK1,
SEMA3E, METTL1, TSPAN3, IKBIP, LDB2, PAM, GRM5, UBE2I, NRAS, TRPC6, HTR3A, CSK, PSMB9, OSMR, ATP1A3, ADH4, PTPRC, SORBS2, SHANK2, SCN1B, CARHSP1, RANGAP1, COX6C, EDN2, ANGPTL2,
FGF8, FLOT1, ITGB3BP, TEF, DNASE1L3, MYH11, MYO6, C2, RAB3D, SLC9A2, SYT2, SYT5, CSHL1, PPP1R13B, SPAST, MOK, DYNLT3, STIM1, EED, TMED4, CAMTA1, MRPS18A, HARS1, HSPB2, TMX4,
CGN, PIAS3, EIF3I, FXYD4, POLE4, TXNDC16, ACTR2, COX11, SEC13, MFAP5, BTK, MRPL45, ARHGEF1, STAM2, MEP1B, NDUFS7, S1PR5, TRMT6, SKIC8, ATG3, MIR22, ATRN, ADAMTS8, MYO1C, XPNPEP1,
DHX8, MIR497, PYGO1, SNAPC2, NAA20, MIR107, VAX2, ROM1, UBTD1, SPICE1, AMY2B, OIP5, ABLIM1, STRA6, CALB2, WDHD1, REEP6, COX17, TPMT, TRPV2, NDUFA7, CCT7, ADHFE1, ADAMTS5, IFITM2,
ZYX, PROX1, KLK11, VNN2, IL23A, SLC39A14, ZMAT3, ADRA2C, NAV2, CMPK2, SGK2, WWTR1, ARRDC2, CRYL1, CACNA1D, AJUBA, CDC7, SUMO1, NSF, TOPBP1, SFTPA1, RIN1, FAM149A, INSL6, BLOC1S6,
MTPN, CHKB, SHOC2, OTUB2, SLC6A15, SEH1L, SPG7, ECE2, B4GALT5, SIL1, GREM2, SLC38A10, ANGPTL6, GNB4, NRG4, OPHN1, FCGR3A, CAND1, API5, MED14, NOL8, H2AC18, MTMR7, CELA2A, SETX,
PRRC2A, HBG1, SYNCRIP, MARK1, LSM6, COPS4, MRPL16, RND1, PSPC1, MMP17, DBH, MDN1, DCLRE1C, MMP23B, SHISA5, UCP3, ENPP5, IL4I1, RCOR1, FPGS, TIMM10, FMO3, HSD17B1, SERPINA7, IFNGR1,
PSMB7, NFYB, C1QBP, DACT1, APOH, GNG11, CX3CR1, RDH11, UBE2N, GABRA4, RRAS, SPRY4, LY86, CD274, CLGN, SMARCA2, RPL17, RRS1, MRI1, CCL21, ARHGAP35, SNORD22, VBP1, SRPK3, ZDHHC3,
EDC3, STK36, NFU1, GGT7, SPRR2D, PLEKHA8, KCNA4, SLC35F2, EPHA3, CHRNA6, KLK2, UPF2, APLNR, TAF7, MYL12A, KAZN, RNF146, SLC25A29, MAP4K1, PRPF40A, PAEP, ARRDC3, SLCO4C1, RO60, AP3D1,
RIPOR2, SPINK5, CUL4B, SLC6A18, REG3G, FAM43A, IL27RA, SLC9A7, ORC4, ARHGAP10, PHTF1, SH3BP2, ASH2L, LEAP2, SRD5A3, TTC23, RPL18A, HOXA9, CDCA4, MRPS12, DVL2, NAP1L5, CLCA2, CD84, ANGPTL3,
RHOJ, CENPL, NDUFB4, SUMF1, KDM5A, PBX3, CDK19, CDK12, SART1, ZBTB43, ADAMTS7, RBM15, AKAP8, ABHD12, GDF9, ADCY5, NRCAM, CDH17, ADARB1, LTA4H, PRKD3, SYN1, CNTF, MSLN, SLC19A2,
EI24, TOMM20, SLC22A9, BAAT, CCR3, DDAH1, SORD, PFKP, SLC11A1, SC5D, UBE2L6, RECK, MMD, DPYSL4, TRPV6, SLC5A6, SEMA3C, SPARCL1, PPP2R2B, ARID1A, ADCY8, MCCC1, HPCA, CKMT2, SLC17A8,
PLCL1, NRXN2, RNF138, GRPEL2, SHB, SH3RF1, GCSH, PLIN5, MC4R, CCDC88A, HTT, INHBC, CDX2, POLR2F, SRP9, PRPF38B, MPHOSPH6, SSB, BAP1, CSRNP2, PHF1, CCNDBP1, RBCK1, CLIC3, PEG10,
PAG1, TRRAP, PIK3C2G, RBM8A, PFAS, NMNAT2, NEB, MCOLN2, SNRNP25, SAMM50, VAMP5, PHKG2, DCUN1D4, CCDC68, ATE1, AIG1, GGCX, SELENOS, CMTM7, PTS, ABCB10, ZMYM3, HEYL, SP110, BANP,
TGIF2, BLCAP, GBP4, CYP11B2, PTPRCAP, MIR204, ANKRD16

Gene list: Cardiovascular Diseases
Link: http://ctdbase.org/detail.go?type=disease&acc=MESH:D002318
